Animal Toxoplasmosis
Mus musculus, Rat Genome Database disease ontology annotations

Acquired infection of non-human animals by organisms of the genus TOXOPLASMA.

Identifier: DOID:9005106
Synonyms: animal toxoplasmoses
Parent terms: is a Protozoan Infections, Animal; is a toxoplasmosis
Evidence codes: IEP expression pattern; IMP mutant phenotype; ISO sequence orthology

Genes annotated directly (16):
- Ccl5 (C-C motif chemokine ligand 5): ISO PMID:15710456
- Ccr2 (C-C motif chemokine receptor 2): IMP PMID:19741601
- Cd209d (CD209d antigen): treatment, IMP PMID:32391004
- Foxp3 (forkhead box P3): IEP PMID:21923716
- Hspd1 (heat shock protein 1 (chaperonin)): IEP PMID:8881756
- Ido1 (indoleamine 2,3-dioxygenase 1): IMP PMID:31231617
- Il17a (interleukin 17A): IEP PMID:21923716
- Il21 (interleukin 21): IMP PMID:23667536
- Il23a (interleukin 23, alpha subunit p19): IMP PMID:15265921
- Il2rb (interleukin 2 receptor, beta chain): ameliorates, IMP PMID:11286020
- Il6 (interleukin 6): IEP PMID:21923716
- Ldlr (low density lipoprotein receptor): IMP PMID:18316222
- Mir146 (microRNA 146): ameliorates, IMP PMID:24582962
- Nr4a2 (nuclear receptor subfamily 4, group A, member 2): IMP PMID:25855987
- Rorc (RAR-related orphan receptor gamma): IEP PMID:21923716
- Sting1 (stimulator of interferon response cGAMP interactor 1): severity, IMP PMID:31416833
